Set: GTEx Prostate 20-29 vs 30-39
Species: Homo sapiens
Database: Enrichr library GTEx Aging Signatures 2021
Set type: genes differentially expressed between older and younger samples
Resource: https://gtexportal.org/

Up-regulated or higher (250):
VN1R51P, PRM1, PRL, LOC284379, LINC02082, TSPYL6, SPATA31E1, CCL17, UBE2R2-AS1, RFX4, GAS2L2, NHLH2, BOD1L2, RFTN1P1, LINC00635, MUC19, RN7SKP127, CPA5, CEP295NL, ABCC12, UBQLN3, PRAMENP, SYCE3, H1-3, GAPDHS,
RPL28P5, FLJ40194, SEPTIN7P11, TMEM238L, LINC03103, ST8SIA6-AS1, SPINK9, TTC16, TEX11, ZBBX, RPL31P49, LOC102724428, OR2L13, FDCSP, C16orf82, FOXN1, PRSS54, LYZL1, BARX2, TMEM215, SLC26A9, GALNTL5, GS1-24F4.2, PSCA, PTTG3P,
SPINK2, LINC01210, C1orf94, RN7SL449P, RIMS1, ITPRID1, MIR924HG, UGT1A8, TNP2, GPR15, LELP1, SACK1C, MYMX, TBC1D21, SPATA42, CYLC2, PANX3, TNFRSF17, GTSF1, H2AC7, ARMC3, PAX6, PLCZ1, GABRA1, NEFM,
TMPOP2, H4C4, RGSL1, CYP4F60P, EN2, CYP4F8, NEK2, GDF15, CLEC18C, HMGB1P49, KAT7P1, TMCO2, OR7M1P, DPP6, TTC29, SPEM3, ATP6V0A4, SNHG27, H2BC4, ETS1-AS1, CCDC196, DNAJB8, GK2, LUZP2, ANKRD7,
TIMD4, AGBL1, VSTM2B, ACTL7A, PRM2, RGR, CMTM2, TNFSF11, WDR72, G6PC1, ABCB11, SPATA4, KLHDC7A, C10orf90, LOC730338, FNDC7, TEX35, BRDT, SMCO2, ADAMTS18, TGM4, C10orf62, TCF23, SRMS, FNDC8,
CFAP107, LINC01539, TUBA3C, LRRC3B, GPR15LG, BANK1, RPL21P13, TMCO5A, KARS1P2, TPD52L3, EIF2S3B, RPS3AP37, LOC642484, LINC01249, SLC24A2, LOC105375743, IQCF2, VWA3B, CFAP100-DT, MIR4500HG, CATSPER4, GABRR1, ATP6V1G3, CYP4F29P, UPK1B,
LINC00658, CCER1, LOC101929532, ACTL7B, PIWIL1, FOXI1, FAM187B, SPATA16, SPTSSB, MS4A1, FAM81B, SPATA8, LINC01213, SCHLAP1, CSMD1, TMEM270, DYNLL2-DT, TEX51, C6orf118, MROH2A, IQCF4P, GABBR2, VCX3B, FAM238A, RPL23AP57,
FCRL5, ZC3H11D, H4C2, H3C4, LOC100132723, SMCP, TBC1D3L, AGBL1-AS1, MS4A8, ODF1, BANF2, FOXJ1, ZIC1, UBE2CP2, TMEM239, SOX14, CLSTN2-AS1, TKTL2, UBL4B, SLC22A16, LDHC, PLAAT1, SPATA19, TMPRSS11A, LINC01231,
FAM181A-AS1, ARL14, ANKRD30B, PCSK9, NKX2-6, DAW1, LINC02345, TEKT1, DUSP13B, CRISP2, TPPP2, SLC6A10P, ST7-AS2, MARCOL, HEATR9, ELOBP2, ABCC11, NPIPA5, ETNPPL, PADI3, CYMP, AACSP1, GOLGA6L2, LINC03123, HDGFL1,
RAD51AP2, CDC25C, RIPPLY2, AGR3, PCA3, STAP1, LINC00442, FAM133A, IFNG, TMEM213, PDCL2, RPL34P6, VWA5B1, FAM216B, SGO1, TMPRSS11F, CFHR3, LINC00494, HSFY2, BPIFC, OR13G1, JCHAIN, DPYSL5, TNP1, TRPC6P1

Down-regulated or lower (250):
AADACL4, ACP3, ACSM2A, ADAMDEC1, ADIPOQ, AMD1P1, ANKRD26P4, ANKRD34B, APOA4, APOF, ARHGAP40, ATP5PBP1, BHLHA9, BICD1P1, BLID, BNIP3P29, BNIP3P42, BNIP3P9, BNIP5, CA7, CBLIF, CCDC144A, CCL2, CCL23, CCND3P1,
CDK5R2, CEACAM5, CGB8, CH25H, CHL1-AS1, CHRM4, CHRNA6, CLDN24, CLDN6, CLEC4M, CNGB1, COL19A1, CPB1, CTSE, CXCL1, CYP2A7, CYYR1-AS1, DCD, DGKK, EMX2, EMX2OS, ENPP7P14, EPCIP, FAM215A, FGL1,
GALNT15, GALR1, GAS8-AS1, GJA3, GKN1, GOLGA2P2Y, GP9, GPR151, GPR166P, GPR79P, GRPEL2-AS1, GSTM1, GUCY2GP, HBZ, HEPHL1, HMGB3P14, HOXC-AS1, HOXC12, HOXC13-AS, HOXD12, HPR, HTR3A, IL1B, IL6, IL6-AS1,
ITPK1-AS1, KCNK4, KCNS2, KIF12, KIF25-AS1, KIR2DL4, KIR2DS4, KIR3DL1, KIR3DL2, KMT5AP3, KPLCE, KPRP, KRT1, KRT18P48, KRT20, KRT28, KRT3, KRT36, KRT85, KRT8P39, KRTAP11-1, KRTAP13-2, LILRP2, LINC00160, LINC00582,
LINC00880, LINC00968, LINC01444, LINC01697, LINC01858, LINC01929, LINC01954, LINC01993, LINC02179, LINC02182, LINC02266, LINC02274, LINC02287, LINC02900, LINC02915, LOC100129707, LOC100419073, LOC100420066, LOC100421122, LOC100421622, LOC100422382, LOC100887072, LOC100996442, LOC101927845, LOC101928940,
LOC102724560, LOC105372143, LOC105375431, LOC112267895, LOC392196, LOC401957, LOC442292, LOC644090, LORICRIN, LRRC3-DT, LRTM1, LYPD8, MAPT-IT1, MDS2, MMP1, MMP10, MMRN1, MSMB, MT1A, MT1B, MT1G, MT1H, MT1HL1, MT1M, MT4,
MTAPP2, MTND4P15, MTND6P21, MTRF1LP1, MUC13, MUC17, MUCL3, NANOG, NELL1, NENFP1, NETO1, NEUROG1, NLRP13, NLRP5, NYAP2, OCSTAMP, OR10Q1, OR1E1, OR2A2, OR3A1, OR4F2P, ORM2, OSR1, PARP1P1, PCGEM1,
PGAM1P11, PGM5P4-AS1, PNLIP, PPBP, PYY, RBM17P1, REG1B, RHOXF1, RN7SKP273, RN7SL192P, RN7SL258P, RN7SL329P, RN7SL452P, RN7SL473P, RN7SL600P, RN7SL81P, RN7SL851P, RNF186, RNU6-824P, RNU6-844P, RPL10P6, RPL13P12, RPL13P2, RPL17P43, RPL21P2,
RPL5P25, RPL7AP37, RPL7AP42, RPL7P18, RPL7P52, RPS15AP36, RPS24P5, RPSAP22, RPSAP6, RRM2P2, SACK1C-AS1, SACS-AS1, SELENOV, SEMG2, SERPINA12, SERPINA3, SERPINB3, SERPINB4, SIGLEC12, SLC30A8, SLITRK1, SLURP1, SMIM18, SNORA12, SPDYC,
SST, STMND1, STON1-GTF2A1L, TBC1D3D, TCHHL1, TECTB, TENM1, TFF2, TLX3, TMEM151A, TMEM278, TMIGD1, TNFSF18, TUBAP12, TUBB7P, TUBB8B, UBTFL9, USF1P1, USP32P1, USP8P1, VN1R110P, VTA1P1, ZAN, ZIM2, ZNF197-AS1
